Kinase: MAPK12 (mitogen-activated protein kinase 12)
Organism: Homo sapiens
Source: KEA3, NetworKIN library
Content: substrates predicted by NetworKIN

Predicted substrates (104):
CDC25B NFATC2 TAOK1 MAP3K1 ELK1 MAP3K10 DUSP6 DUSP9 NCF2 DUSP14 ATF2 CAMK2B SORBS1 CDC25C BLNK DTNA MAP3K5 MEF2C CTNND1 SNX16 BTK MAPK7 MCM7 DIDO1 UTRN
MAPKAPK2 RIPK2 CARD9 MAP3K6 DUSP7 HAVCR1 IL6ST JAK1 NFATC3 JUN ABI1 ELK4 DUSP16 NEFM SPAG9 OCIAD1 PTPRR MAPK8 HMOX1 PNKP MAPK9 FOS MYF6 HDAC4 TAB1
NEFH TAB3 TP53 PLA2G4A MAP3K20 JUP LYN NEO1 TAB2 TJP2 RCSD1 BCL2 MAPK8IP2 AKT1 HSPB1 MYOD1 RPS6KA4 DMD GLI2 SH3BP5 NCF1C SNTA1 PGR NEFL MTMR1
MAP2K4 SNTB1 SRF EEF2K MAP2K6 MAPK12 MAPK13 SLC2A4 CCND1 TJP1 GRB2 ANAPC7 BRAF RPS6KA5 ZNF148 NKX2-1 HDAC7 CTNNA1 CTNNB1 DUSP10 TNFRSF1A MAPK10 NET1 TAOK2 SH3KBP1
DDIT3 MAPKAPK5 DUSP1 TAOK3
